Compounds and their targets, Probes & Drugs
Organism: Homo sapiens

PD187431: HDAC1 (biochemical pActivity 7.02)
PD134195: HDAC1 (biochemical pActivity 7.03)
PD080773: HDAC1 (biochemical pActivity 7.04)
PD085405: HDAC1 (biochemical pActivity 7.05)
PD134159: HDAC1 (biochemical pActivity 7.05); JAK2 (biochemical pActivity 7.48); HDAC6 (biochemical pActivity 8.89)
PD134196: HDAC1 (biochemical pActivity 7.06)
PD134197: HDAC1 (biochemical pActivity 7.08)
PD134198: HDAC1 (biochemical pActivity 7.08)
PD134199: HDAC1 (biochemical pActivity 7.15)
PD083214: HDAC1 (biochemical pActivity 7.21)
PD083198: HDAC1 (biochemical pActivity 7.22; cellular pActivity 5.3); HDAC4 (cellular pActivity 5.3)
PD083258: HDAC1 (biochemical pActivity 7.23); HDAC2 (biochemical pActivity 6.19)
DNMT/HDAC-IN-1: HDAC1 (biochemical pActivity 7.25); HDAC6 (biochemical pActivity 7.76)
PD081095: HDAC1 (biochemical pActivity 7.3); HDAC2 (biochemical pActivity 6.17)
HDAC-IN-53: HDAC1 (biochemical pActivity 7.3); HDAC3 (biochemical pActivity 6.35); HDAC2 (biochemical pActivity 6.9)
PD084909: HDAC1 (biochemical pActivity 7.3); HDAC4 (cellular pActivity 6.0)
PD085066: HDAC1 (biochemical pActivity 7.33)
PD183233: HDAC1 (biochemical pActivity 7.35)
PD083654: HDAC1 (biochemical pActivity 7.37); HDAC7 (biochemical pActivity 5.36)
PD083153: HDAC1 (biochemical pActivity 7.46)
PD187059: HDAC1 (biochemical pActivity 7.46)
PD187428: HDAC1 (biochemical pActivity 7.46)
PD134200: HDAC1 (biochemical pActivity 7.48)
PD134201: HDAC1 (biochemical pActivity 7.5); BRD4 (biochemical pActivity 6.65)
Dihydrochlamydocin: HDAC1 (biochemical pActivity 7.52); HDAC4 (cellular pActivity 7.52)
PD134202: HDAC1 (biochemical pActivity 7.58); HDAC8 (biochemical pActivity 6.45); H3C1 (biochemical pActivity 5.77)
N-hydroxy-8-(naphthalen-2-yl)octanamide: HDAC1 (biochemical pActivity 7.6)
BRD-K80183349: HDAC1 (biochemical pActivity 7.63); HDAC2 (biochemical pActivity 7.3); HDAC3 (biochemical pActivity 5.52)
PD082492: HDAC1 (biochemical pActivity 7.66); KCNH2 (biochemical pActivity 5.23)
PD134203: HDAC1 (biochemical pActivity 7.68)
PD081141: HDAC1 (biochemical pActivity 7.68; cellular pActivity 7.67)
PD084984: HDAC1 (biochemical pActivity 7.7)
PD081717: HDAC1 (biochemical pActivity 7.72; cellular pActivity 7.73)
PD083608: HDAC1 (biochemical pActivity 7.77); KCNH2 (biochemical pActivity 4.5)
PD082177: HDAC1 (biochemical pActivity 7.8)
PD085197: HDAC1 (biochemical pActivity 7.8); CYP3A4 (biochemical pActivity 4.58)
PD187432: HDAC1 (biochemical pActivity 7.82); HDAC8 (biochemical pActivity 6.35)
PD083716: HDAC1 (biochemical pActivity 7.92); HDAC2 (biochemical pActivity 6.33)
PD085005: HDAC1 (biochemical pActivity 7.92); HDAC6 (biochemical pActivity 5.48)
PD082113: HDAC1 (biochemical pActivity 7.92); KCNH2 (biochemical pActivity 5.17)
